Organism: Sus scrofa
Source: Gene Ontology annotations
Aspect: biological process
Evidence codes: IBA biological aspect of ancestor; IEA electronic annotation

Genes annotated directly (4):
- MUC20 (mucin 20, cell surface associated): involved in, IEA; IBA
- MET (MET proto-oncogene, receptor tyrosine kinase): involved in, IEA
- HGF: involved in, IBA; IEA
- NRP1 (neuropilin 1): involved in, IEA

GO term: hepatocyte growth factor receptor signaling pathway
The series of molecular signals initiated by a ligand binding to a hepatocyte growth factor receptor, and ending with the regulation of a downstream cellular process, e.g. transcription.
Identifier: GO:0048012
Synonyms: HGF receptor signaling pathway; HGF receptor signalling pathway
Parent terms: is a cell surface receptor protein tyrosine kinase signaling pathway
